positive regulation of fibroblast growth factor receptor signaling pathway
Xenopus tropicalis, Gene Ontology annotations

Any process that activates or increases the frequency, rate or extent of fibroblast growth factor receptor signaling pathway activity.

Identifier: GO:0045743
Synonyms: positive regulation of FGF receptor signaling pathway; positive regulation of FGF receptor signalling pathway; positive regulation of FGFR signaling pathway; up regulation of fibroblast growth factor receptor signaling pathway; up-regulation of fibroblast growth factor receptor signaling pathway; upregulation of fibroblast growth factor receptor signaling pathway
Parent terms: is a positive regulation of signal transduction; is a regulation of fibroblast growth factor receptor signaling pathway
Regulates: positively regulates fibroblast growth factor receptor signaling pathway
Aspect: biological process
Evidence codes: IBA biological aspect of ancestor

Genes annotated directly (1):
- dstyk (dual serine/threonine and tyrosine protein kinase): involved in, IBA
